Organism: Homo sapiens
Source: Harmonizome dataset ENCODE Transcription Factor Binding Site Profiles (part 3 of 3)
Set type: transcription factor binding site profile
Association: gene-transcription factor binding site profile associations by binding of transcription factor near transcription start site of gene in cell line
Measurement: transcription factor DNA-binding by ChIP-seq

Genes, continued:
RAVER1, RBBP4, RBBP5, RBBP6, RBBP7, RBFA, RBKS, RBL1, RBM10, RBM12, RBM12B, RBM12B-AS1, RBM14, RBM14-RBM4, RBM15, RBM15B, RBM17, RBM18, RBM19, RBM25, RBM26, RBM26-AS1, RBM27, RBM28, RBM3,
RBM33, RBM34, RBM39, RBM4, RBM43, RBM45, RBM47, RBM48, RBM4B, RBM6, RBM8A, RBMX, RBPJ, RBSN, RBX1, RC3H2, RCC1, RCC1L, RCCD1, RCHY1, RCL1, RCN2, RCOR1, RCOR3, RDH10,
RDH11, RDH13, RDH14, RECQL, REEP3, REEP4, REEP5, REL, RELA, RELCH, RELL1, RELT, REPIN1, RERG, REV1, REV3L, REX1BD, REXO2, REXO4, RFC1, RFC2, RFC3, RFC4, RFESD, RFK,
RFT1, RFWD3, RFX3, RGS10, RGS16, RGS5, RGS6, RHBDD1, RHNO1, RHOA, RHOB, RHOBTB3, RHOD, RHOF, RHOG, RIBC1, RIC1, RICTOR, RIDA, RIF1, RILP, RILPL1, RIMOC1, RINT1, RIOK1,
RIOK2, RIOK3, RIOX1, RIOX2, RIPK2, RITA1, RLF, RLIG1, RLIM, RLN1, RLN2, RMDN3, RMI1, RMND1, RMND5A, RMND5B, RMP64, RMRP, RNASEH1, RNASEH2B, RNASEH2C, RNF103, RNF103-CHMP3, RNF11, RNF113A,
RNF115, RNF121, RNF125, RNF13, RNF130, RNF135, RNF138, RNF138P1, RNF139, RNF144B, RNF145, RNF146, RNF149, RNF150, RNF166, RNF168, RNF169, RNF187, RNF2, RNF216, RNF216P1, RNF223, RNF224, RNF34, RNF41,
RNF43, RNF44, RNF6, RNF7, RNH1, RNMT, RNPS1, RNU6ATAC, RO60, ROGDI, ROM1, RORC, RPA2, RPA3, RPAIN, RPAP2, RPAP3, RPE, RPF1, RPF2, RPGR, RPGRIP1L, RPIA, RPL10, RPL10A,
RPL11, RPL12, RPL13, RPL13A, RPL13AP5, RPL14, RPL15, RPL17, RPL17-C18orf32, RPL18, RPL18A, RPL19, RPL21, RPL21P28, RPL22, RPL22L1, RPL23, RPL23A, RPL23AP53, RPL24, RPL26, RPL27, RPL27A, RPL28, RPL29,
RPL3, RPL30, RPL31, RPL32, RPL34, RPL35, RPL35A, RPL36, RPL36A, RPL36A-HNRNPH2, RPL37, RPL37A, RPL38, RPL39, RPL4, RPL41, RPL5, RPL6, RPL7, RPL7A, RPL7L1, RPL8, RPL9, RPLP0, RPLP1,
RPLP2, RPN2, RPP25, RPP38, RPP38-DT, RPP40, RPPH1, RPRD1A, RPRD1B, RPRD2, RPRM, RPS10, RPS10-NUDT3, RPS11, RPS12, RPS13, RPS14, RPS15, RPS15A, RPS16, RPS17, RPS19, RPS19BP1, RPS2, RPS20,
RPS21, RPS23, RPS24, RPS25, RPS26, RPS27, RPS27A, RPS27L, RPS28, RPS29, RPS3, RPS3A, RPS4X, RPS5, RPS6, RPS6KA5, RPS6KB1, RPS6KC1, RPS7, RPS8, RPS9, RPSA, RPTOR, RPUSD2, RPUSD4,
RRAGA, RRAGB, RRAS, RRM1, RRM2, RRM2B, RRP1, RRP12, RRP15, RRP1B, RRP7A, RRP7BP, RRP8, RRP9, RRS1, RSAD1, RSBN1, RSF1, RSL1D1, RSL24D1, RSPH3, RSPH6A, RSRC1, RSRC2, RSU1,
RTEL1, RTEL1-TNFRSF6B, RTF1, RTF2, RTL10, RTL8A, RTL8B, RTL8C, RTN3, RTN4, RTN4IP1, RTRAF, RUBCN, RUNDC1, RUNDC3B, RUSF1, RUVBL1, RUVBL2, RWDD1, RWDD2B, RXYLT1, RYBP, S100A10, S100A11, S100A13,
S100PBP, SAAL1, SACK1B, SACM1L, SAE1, SAFB, SAFB2, SAMD10, SAMM50, SAMTOR, SAP18, SAP30, SAR1B, SARAF, SARM1, SARS1, SART1, SASS6, SAV1, SAXO2, SAXO6, SAYSD1, SBDS, SBDSP1, SBK1,
SCAF1, SCAF11, SCAF4, SCAF8, SCAI, SCAMP1, SCAMP3, SCAND1, SCAND3, SCAP, SCARB1, SCARNA13, SCARNA16, SCARNA2, SCD, SCFD1, SCFD2, SCGB1D2, SCGB2B3P, SCLY, SCN4A, SCN5A, SCNM1, SCO1, SCO2,
SCRIB, SCRN1, SCRN3, SCUBE2, SDAD1, SDCCAG8, SDF4, SDHAF1, SDHAF2, SDHAF4, SDHD, SDK1, SDR39U1, SEC11A, SEC13, SEC14L1, SEC16A, SEC22A, SEC23B, SEC23IP, SEC24A, SEC24B, SEC24B-AS1, SEC24C, SEC24D,
SEC31A, SEC61A1, SEC61B, SEC61G, SEC62, SEC63, SECISBP2, SECISBP2L, SEH1L, SEL1L, SELENOH, SELENOI, SELENOS, SELENOT, SELL, SEMA3B, SEMA3E, SEMA4B, SEMA4C, SEMA6A, SENP2, SENP3, SENP3-EIF4A1, SENP6, SENP7,
SEPHS1, SEPHS2, SEPTIN10, SEPTIN11, SEPTIN2, SEPTIN7, SEPTIN7P2, SERBP1, SERF1A, SERF1B, SERF2, SERF2-C15ORF63, SERINC4, SERP1, SERPINE1, SERPINI1, SERTAD2, SERTAD3, SESN1, SET, SETD1B, SETD2, SETD3, SETD4, SETD5,
SETD6, SETD7, SETD9, SETDB1, SETDB2, SETMAR, SF3A1, SF3A2, SF3A3, SF3B1, SF3B2, SF3B3, SF3B5, SF3B6, SFI1, SFN, SFPQ, SFSWAP, SFT2D2, SFT2D3, SFTPA2, SFXN2, SFXN4, SGCE, SGF29,
SGMS1, SGO1, SGO2, SGSM2, SGTA, SGTB, SH2B1, SH2D3A, SH2D5, SH3BGR, SH3GL1, SH3GLB1, SH3YL1, SHANK3, SHC1, SHISA5, SHLD1, SHLD2, SHPK, SHQ1, SHTN1, SIAH2, SIGLEC14, SIKE1, SIL1,
SIM2, SIN3A, SINHCAF, SIPA1L3, SIRAL1, SIRT1, SIRT5, SKA2, SKA3, SKAP2, SKI, SKIC8, SKIDA1, SKIL, SKP2, SLAIN2, SLBP, SLC12A2, SLC12A9, SLC15A4, SLC16A1, SLC16A13, SLC16A6, SLC17A1, SLC17A5,
SLC18B1, SLC19A1, SLC19A2, SLC1A3, SLC1A5, SLC20A1, SLC20A2, SLC22A4, SLC24A3, SLC25A10, SLC25A13, SLC25A15, SLC25A16, SLC25A17, SLC25A19, SLC25A21, SLC25A22, SLC25A28, SLC25A29, SLC25A3, SLC25A32, SLC25A33, SLC25A36, SLC25A38, SLC25A39,
SLC25A40, SLC25A45, SLC25A5, SLC25A5-AS1, SLC25A51, SLC25A53, SLC25A6, SLC26A2, SLC26A4, SLC27A2, SLC27A4, SLC29A2, SLC29A3, SLC2A1, SLC2A10, SLC2A13, SLC2A4, SLC2A4RG, SLC2A8, SLC30A5, SLC30A6, SLC30A7, SLC30A9, SLC31A1, SLC33A1,
SLC33A2, SLC35A3, SLC35A4, SLC35A5, SLC35B1, SLC35B2, SLC35B3, SLC35B4, SLC35D4, SLC35E1, SLC35E2A, SLC35E2B, SLC35E3, SLC35F2, SLC35F5, SLC35G6, SLC35H1, SLC37A4, SLC38A1, SLC38A12, SLC38A2, SLC38A6, SLC38A9, SLC39A1, SLC39A10,
SLC39A11, SLC39A13, SLC39A14, SLC39A6, SLC39A8, SLC39A9, SLC3A2, SLC44A1, SLC46A1, SLC49A4, SLC4A10, SLC60A2, SLC67A2, SLC6A6, SLC6A9, SLC71A2, SLC71A3P, SLC7A1, SLC7A5, SLC7A5P1, SLC7A5P2, SLC7A6OS, SLC9A2, SLC9A3-OT1, SLC9B1,
SLC9B2, SLCO4A1, SLCO5A1, SLF2, SLIRP, SLMAP, SLMO2-ATP5E, SLTM, SLX1A, SLX1A-SULT1A3, SLX1B, SLX1B-SULT1A4, SLX4IP, SLX9, SMAD2, SMAD3, SMAD5, SMAD6, SMAGP, SMARCA2, SMARCA4, SMARCA5, SMARCAD1, SMARCC1, SMARCD2,
SMC1A, SMC2, SMC3, SMC5, SMCHD1, SMCR8, SMDT1, SMG1, SMG5, SMG6, SMG7, SMG7-AS1, SMG8, SMG9, SMIM11, SMIM12, SMIM14, SMIM15, SMIM19, SMIM20, SMIM26, SMN1, SMN2, SMPD4, SMPDL3A,
SMPDL3B, SMS, SMYD2, SMYD5, SNAI1, SNAP25, SNAP47, SNAPC1, SNAPC3, SNAPC4, SNAPC5, SND1, SNF8, SNHG1, SNHG10, SNHG11, SNHG12, SNHG15, SNHG20, SNHG29, SNHG3, SNHG32, SNHG4, SNHG5, SNHG6,
SNHG7, SNHG8, SNHG9, SNORA13, SNORA14B, SNORA16A, SNORA17A, SNORA21, SNORA24, SNORA26, SNORA3A, SNORA44, SNORA48, SNORA50C, SNORA52, SNORA57, SNORA6, SNORA64, SNORA70, SNORA71D, SNORA71E, SNORA78, SNORA7A, SNORA80B, SNORA84,
SNORA9, SNORD100, SNORD101, SNORD104, SNORD105, SNORD110, SNORD114-7, SNORD114-8, SNORD12, SNORD12B, SNORD12C, SNORD15A, SNORD16, SNORD18A, SNORD1C, SNORD2, SNORD24, SNORD25, SNORD26, SNORD27, SNORD28, SNORD35B, SNORD36B, SNORD37, SNORD42B,
SNORD43, SNORD44, SNORD45A, SNORD45C, SNORD46, SNORD48, SNORD49A, SNORD49B, SNORD50A, SNORD50B, SNORD51, SNORD54, SNORD55, SNORD58A, SNORD58B, SNORD59A, SNORD60, SNORD61, SNORD63, SNORD68, SNORD74, SNORD75, SNORD76, SNORD77, SNORD95,
SNORD96A, SNRNP200, SNRNP25, SNRNP35, SNRNP40, SNRNP70, SNRPA, SNRPA1, SNRPB, SNRPB2, SNRPC, SNRPD1, SNRPD2, SNRPD3, SNRPE, SNRPF, SNRPG, SNTG1, SNU13, SNX1, SNX11, SNX14, SNX16, SNX17, SNX19,
SNX2, SNX3, SNX30, SNX32, SNX5, SNX8, SOCS2, SOCS4, SOCS5, SOD1, SOD2, SON, SORD, SOWAHA, SOWAHC, SOX12, SOX2, SOX3, SOX4, SOX9, SP110, SP3, SP4, SPAG4, SPAG7,
SPAG9, SPART-AS1, SPAST, SPATA17, SPATA18, SPATA24, SPCS1, SPCS2, SPCS3, SPDEF, SPDYA, SPEF2, SPEN-AS1, SPESP1, SPG11, SPG21, SPHK2, SPIN2A, SPIN2B, SPIN3, SPINT1, SPNS1, SPOP, SPOPL, SPOUT1,
SPPL2B, SPRED1, SPRTN, SPRY1, SPRYD3, SPRYD4, SPRYD7, SPSB2, SPTBN2, SPTBN4, SPTLC2, SPTSSA, SPTSSB, SPTY2D1, SQLE, SRCAP, SRD5A1, SRD5A3, SREBF1, SREBF2, SREK1, SREK1IP1, SRF, SRFBP1, SRGAP1,
SRGAP3, SRM, SRP19, SRP54, SRP68, SRP72, SRP9, SRPK1, SRPX, SRR, SRRD, SRRM1, SRRM2, SRSF1, SRSF10, SRSF11, SRSF2, SRSF3, SRSF4, SRSF5, SRSF6, SRSF7, SRSF8, SRSF9, SRXN1,
SSB, SSBP1, SSBP2, SSNA1, SSPN, SSR1, SSR3, SSR4, SSRP1, SSU72, ST13, ST20, ST20-AS1, ST20-MTHFS, ST3GAL1, ST3GAL3, ST6GALNAC1, ST7L, STAG1, STAG2, STAG3L4, STAM, STAM2, STAMBP, STAMBPL1,
STARD7, STARD9, STAT1, STAT3, STAT6, STC2, STEAP2, STEAP3, STEEP1, STIM2, STIP1, STK10, STK17A, STK25, STK26, STK32C, STK35, STK4, STK40, STMP1, STPG2, STRADA, STRAP, STRN3, STT3A,
STT3B, STX10, STX16, STX16-NPEPL1, STX17, STX18, STX4, STXBP3, STXBP4, STYX, STYXL1, SUCLG1, SUCO, SUGCT, SUGP2, SUGT1, SUGT1P3, SULT1A1, SULT2B1, SUMF1, SUMF2, SUMO2, SUPT16H, SUPT3H, SUPT5H,
SUPV3L1, SURF1, SURF2, SURF6, SUV39H2, SV2C, SVIL, SVOP, SWSAP1, SYAP1, SYDE2, SYMPK, SYN1, SYNCRIP, SYNE4, SYNGAP1, SYNGR4, SYNJ2BP, SYNJ2BP-COX16, SYPL1, SYT10, SYT12, SYT17, SYT7, SYT8,
SZRD1, TAB1, TAC1, TACC3, TACO1, TACSTD2, TADA1, TADA2A, TAF1, TAF11, TAF12, TAF13, TAF15, TAF1A, TAF1B, TAF1D, TAF2, TAF3, TAF4B, TAF5, TAF5L, TAF9, TAGLN2, TAMM41, TANC2,
TANGO6, TAOK1, TAOK2, TAPBPL, TARBP2, TARS1, TARS2, TARS3, TAS1R1, TAS1R3, TASOR, TASOR2, TASP1, TATDN1, TATDN2, TAX1BP1, TBC1D15, TBC1D16, TBC1D17, TBC1D19, TBC1D2, TBC1D22A, TBC1D23, TBC1D24, TBC1D30,
TBC1D31, TBC1D4, TBC1D5, TBC1D9, TBCA, TBCB, TBCD, TBCE, TBCK, TBK1, TBL1X, TBL1XR1, TBL3, TBP, TBPL1, TBX3, TCAIM, TCEA1, TCEAL1, TCEAL3, TCEAL4, TCEANC, TCERG1, TCF25, TCF7L1,
TCFL5, TCHP, TCOF1, TCP1, TCP11L1, TCTA, TCTN1, TCTN3, TDG, TDP1, TDP2, TDRD1, TDRD5, TDRKH, TEAD2, TEAD4, TEDC1, TEF, TEFM, TELO2, TENM4, TENT2, TENT4A, TENT4B, TEPSIN,
TERC, TERF2IP, TESK1, TESMIN, TET2, TEX10, TEX2, TEX22, TEX264, TEX30, TEX44, TEX55, TFAM, TFAP4, TFB2M, TFF1, TFG, TFIP11, TFPT, TFRC, TGDS, TGFB2, TGFBRAP1, TGIF2, TGIF2-RAB5IF,
TGOLN2, TGS1, THADA, THAP10, THAP11, THAP12, THAP5, THAP6, THAP7, THAP7-AS1, THAP8, THAP9, THBD, THBS1, THEM4, THEM6, THG1L, THNSL1, THOC1, THOC2, THOC3, THOC5, THOC6, THOP1, THRAP3,
THRB, THSD1P1, THUMPD1, THUMPD2, THUMPD3, TIA1, TIAL1, TIAM1, TICRR, TIGAR, TIGD1, TIGD4, TIGD5, TIGD6, TIGD7, TIMM10B, TIMM13, TIMM17A, TIMM22, TIMM23, TIMM29, TIMM44, TIMM50, TIMM8A, TIMM8B,
TIMM9, TIMMDC1, TINF2, TIPARP, TIPARP-AS1, TIPIN, TJP1, TK1, TKFC, TKT, TLCD1, TLE3, TLN2, TLNRD1, TLR2, TM2D1, TM2D2, TM2D3, TM9SF1, TM9SF4, TMA16, TMA7, TMBIM4, TMC4, TMCC1,
TMCO1, TMCO6, TMED1, TMED10, TMED3, TMED4, TMED7, TMED7-TICAM2, TMED9, TMEM101, TMEM102, TMEM106B, TMEM109, TMEM11, TMEM116, TMEM117, TMEM120A, TMEM123, TMEM125, TMEM126A, TMEM126B, TMEM127, TMEM129, TMEM131, TMEM131L,
TMEM132A, TMEM138, TMEM141, TMEM143, TMEM147, TMEM14A, TMEM14B, TMEM14C, TMEM150A, TMEM158, TMEM161B, TMEM164, TMEM165, TMEM167A, TMEM167B, TMEM168, TMEM17, TMEM170A, TMEM170B, TMEM171, TMEM179B, TMEM18, TMEM183A, TMEM183BP, TMEM184A,
TMEM185A, TMEM185B, TMEM186, TMEM187, TMEM192, TMEM198B, TMEM201, TMEM205, TMEM209, TMEM216, TMEM222, TMEM230, TMEM231, TMEM234, TMEM237, TMEM238, TMEM243, TMEM248, TMEM250, TMEM258, TMEM260, TMEM267, TMEM268, TMEM33, TMEM39A,
TMEM39B, TMEM41A, TMEM42, TMEM43, TMEM44, TMEM50A, TMEM60, TMEM63C, TMEM64, TMEM65, TMEM68, TMEM69, TMEM70, TMEM79, TMEM80, TMEM87A, TMEM87B, TMEM88, TMEM95, TMEM97, TMEM9B, TMLHE, TMPO, TMSB4X, TMTC2,
TMTC3, TMX1, TMX2, TMX2-CTNND1, TMX4, TNFAIP8, TNFRSF10A, TNFRSF10A-DT, TNFRSF21, TNFSF14, TNFSF8, TNIK, TNIP2, TNK2, TNKS2, TNPO2, TNPO3, TNS4, TOB1, TOB2, TOE1, TOGARAM1, TOMM20, TOMM20L, TOMM22,
TOMM34, TOMM40, TOMM5, TOMM6, TOMM7, TOMM70, TOP1, TOP1MT, TOP2B, TOP3A, TOPBP1, TOR1A, TOR1AIP1, TOR3A, TOX4, TP53, TP53BP1, TP53BP2, TP53RK, TPCN1, TPD52, TPD52L1, TPD52L2, TPH2, TPI1P2,
TPK1, TPMT, TPP2, TPR, TPRA1, TPT1, TRA2A, TRA2B, TRAF3IP2-AS1, TRAF6, TRAF7, TRAFD1, TRAM1, TRAP1, TRAPPC2, TRAPPC2L, TRAPPC4, TRAPPC5, TRAPPC6A, TRAPPC8, TRAPPC9, TRDMT1, TRERF1, TRIAP1, TRIB1,
TRIB3, TRIM13, TRIM14, TRIM16L, TRIM25, TRIM28, TRIM33, TRIM35, TRIM37, TRIM41, TRIM44, TRIM47, TRIM52, TRIM59, TRIM65, TRIM7, TRIM8, TRIM9, TRIP11, TRIP12, TRIP13, TRIP4, TRIP6, TRIQK, TRIT1,
TRMO, TRMT1, TRMT10A, TRMT10B, TRMT10C, TRMT11, TRMT112, TRMT13, TRMT2A, TRMT2B, TRMT44, TRMT5, TRMT6, TRMT61A, TRMT61B, TRMU, TRNAU1AP, TRNT1, TRPC4AP, TRPM7, TRPS1, TRPV3, TRUB1, TRUB2, TSACC,
TSC22D1, TSC22D2, TSEN15, TSEN2, TSEN34, TSFM, TSG101, TSGA10, TSHZ2, TSLIG1, TSLIG2, TSLIG3A, TSLIG3B, TSN, TSNAX, TSNAX-DISC1, TSPAN13, TSPAN15, TSPYL1, TSR1, TST, TSTD2, TTC13, TTC14, TTC19,
TTC21B, TTC23, TTC27, TTC28-AS1, TTC3, TTC32, TTC33, TTC4, TTC41P, TTC5, TTC7A, TTC8, TTC9C, TTF2, TTI1, TTK, TTLL1, TTLL11, TTLL12, TTLL4, TTLL5, TTYH1, TUBA1B, TUBA1C, TUBB4B,
TUBB6, TUBD1, TUBE1, TUBG2, TUBGCP2, TUBGCP3, TUBGCP5, TUFM, TUFT1, TUG1, TULP3, TUSC1, TUT1, TUT7, TVP23B, TWNK, TXLNA, TXLNG, TXN, TXN2, TXNDC12, TXNDC15, TXNDC16, TXNDC17, TXNDC5,
TXNDC9, TXNIP, TXNL1, TXNL4A, TXNRD3, TYK2, TYMS, TYMSOS, TYSND1, TYW1, TYW1B, TYW3, TYW5, U2AF1, U2AF2, U2SURP, UACA, UAP1, UAP1L1, UBA1, UBA2, UBA52, UBA6, UBAC2, UBAC2-AS1,
UBALD1, UBAP1, UBAP2, UBAP2L, UBB, UBE2B, UBE2C, UBE2D2, UBE2D3, UBE2D4, UBE2E1, UBE2E2, UBE2F, UBE2F-SCLY, UBE2G1, UBE2G2, UBE2J1, UBE2J2, UBE2K, UBE2M, UBE2N, UBE2Q1, UBE2Q2, UBE2Q2P1, UBE2R2,
UBE2S, UBE2T, UBE2V1, UBE2V2, UBE2W, UBE2Z, UBE3D, UBE4A, UBFD1, UBIAD1, UBL4A, UBN1, UBOX5, UBP1, UBQLN1, UBQLN4, UBR2, UBR3, UBR4, UBR5, UBTD1, UBXN4, UBXN6, UBXN8, UCHL3,
UCHL5, UCK2, UCKL1, UCP2, UFC1, UFM1, UFSP1, UFSP2, UGDH, UGGT1, UGGT2, UGP2, UGT3A1, UHRF2, UIMC1, ULBP1, ULBP3, ULK2, ULK3, ULK4, UMPS, UNC119B, UNC13B, UNC13D, UNC45A,
UNC50, UNC93B1, UNG, UNK, UPF2, UPF3A, UPRT, UQCC1, UQCC2, UQCC3, UQCC5, UQCC6, UQCR11, UQCRC1, UQCRFS1, UQCRH, UQCRQ, URB1, URB1-DT, URB2, URGCP, URM1, UROD, UROS, USF2,
USO1, USP1, USP10, USP11, USP13, USP14, USP15, USP16, USP2, USP20, USP22, USP24, USP25, USP3, USP31, USP32, USP34, USP36, USP37, USP38, USP4, USP42, USP43, USP45, USP46,
USP48, USP5, USP53, USP6NL, USP7, USP8, USP9X, USPL1, UST, UTP11, UTP14A, UTP15, UTP18, UTP20, UTP23, UTP25, UTP3, UTP4, UTP6, UVSSA, UXT, VAC14, VAMP2, VAMP4, VAPA,
VAPB, VAV2, VBP1, VCAN, VCF1, VCF2, VCPIP1, VCPKMT, VDAC1, VDAC2, VEGFA, VEZT, VGLL4, VHL, VIPAS39, VKORC1, VKORC1L1, VMA21, VMA22, VMAC, VMP1, VOPP1, VPS13B, VPS13C, VPS16,
VPS18, VPS26A, VPS26B, VPS26C, VPS28, VPS29, VPS33A, VPS35L, VPS36, VPS37A, VPS37C, VPS45, VPS4A, VPS50, VPS53, VPS72, VPS8, VPS9D1, VRK1, VRK2, VRK3, VSTM2L, VTA1, VTI1A, VTRNA1-2,
VWA2, VWA3B, VWA8, VWDE, VXN, WAC, WAPL, WARS2, WASF1, WASHC2A, WASHC2C, WASHC4, WASL, WBP4, WDFY2, WDHD1, WDPCP, WDR11, WDR12, WDR13, WDR18, WDR20, WDR26, WDR27, WDR3,
WDR31, WDR33, WDR35, WDR36, WDR4, WDR41, WDR43, WDR44, WDR45, WDR45B, WDR48, WDR53, WDR54, WDR55, WDR59, WDR5B, WDR6, WDR62, WDR70, WDR73, WDR74, WDR75, WDR77, WDR82, WDR87,
WDR89, WDTC1, WEE1, WHRN, WIPI1, WIPI2, WNK1, WNT1, WNT2B, WRAP53, WRNIP1, WSCD1, WTAP, WWC1, WWOX, XBP1, XCL2, XIAP, XIST, XK, XKR6, XKR9, XKRX, XPC, XPNPEP1,
XPNPEP3, XPO1, XPO4, XPO5, XPO6, XPOT, XRCC4, XRCC5, XRCC6, XRN2, XRRA1, XTBD1, XXYLT1, XYLB, XYLT2, YAE1, YAF2, YARS1, YARS2, YBEY, YBX1, YBX2, YBX3, YDJC, YEATS2,
YEATS4, YES1, YIF1A, YIPF2, YIPF3, YIPF6, YJU2, YJU2B, YKT6, YLPM1, YME1L1, YPEL5, YRDC, YTHDC1, YTHDC2, YTHDF1, YTHDF2, YTHDF3, YWHAE, YWHAG, YWHAH, YWHAH-AS1, YWHAQ, YWHAZ, YY1AP1,
ZBED11, ZBED3, ZBED6, ZBTB1, ZBTB10, ZBTB11, ZBTB14, ZBTB2, ZBTB20, ZBTB24, ZBTB25, ZBTB33, ZBTB35, ZBTB37, ZBTB4, ZBTB40, ZBTB41, ZBTB45, ZBTB49, ZBTB5, ZBTB6, ZBTB7A, ZBTB7B, ZC2HC1A, ZC2HC1C,
ZC3H10, ZC3H11A, ZC3H13, ZC3H14, ZC3H15, ZC3H4, ZC3H6, ZC3H7B, ZC3H8, ZC3HAV1, ZC3HAV1L, ZCCHC17, ZCCHC3, ZCCHC4, ZCCHC7, ZCCHC8, ZCCHC9, ZCWPW1, ZDHHC18, ZDHHC21, ZDHHC23, ZDHHC3, ZDHHC5, ZDHHC6, ZDHHC8,
ZDHHC9, ZEB1, ZEB1-AS1, ZER1, ZFAND1, ZFAND5, ZFAND6, ZFAS1, ZFAT, ZFP1, ZFP30, ZFP36L1, ZFP36L2, ZFP62, ZFP64, ZFP69B, ZFP91, ZFP91-CNTF, ZFPM1, ZFX, ZFYVE1, ZFYVE27, ZFYVE28, ZGPAT, ZHX1,
ZHX1-C8orf76, ZHX2, ZIC5, ZKSCAN1, ZKSCAN2, ZKSCAN8, ZMAT1, ZMAT3, ZMPSTE24, ZMYM2, ZMYM6, ZMYND12, ZNF10, ZNF112, ZNF121, ZNF124, ZNF14, ZNF140, ZNF142, ZNF143, ZNF146, ZNF148, ZNF155, ZNF165, ZNF169,
ZNF17, ZNF18, ZNF180, ZNF181, ZNF184, ZNF185, ZNF189, ZNF195, ZNF2, ZNF202, ZNF207, ZNF229, ZNF23, ZNF233, ZNF239, ZNF248, ZNF25, ZNF250, ZNF26, ZNF260, ZNF263, ZNF271P, ZNF276, ZNF28, ZNF280C,
ZNF280D, ZNF283, ZNF284, ZNF285, ZNF286A, ZNF286B, ZNF292, ZNF296, ZNF3, ZNF30, ZNF302, ZNF317, ZNF318, ZNF322, ZNF326, ZNF331, ZNF333, ZNF337, ZNF33A, ZNF33B, ZNF34, ZNF341, ZNF343, ZNF354B, ZNF354C,
ZNF37A, ZNF384, ZNF391, ZNF394, ZNF397, ZNF408, ZNF41, ZNF410, ZNF420, ZNF43, ZNF430, ZNF438, ZNF443, ZNF444, ZNF451, ZNF460, ZNF461, ZNF462, ZNF473, ZNF48, ZNF484, ZNF485, ZNF491, ZNF496, ZNF497,
ZNF500, ZNF507, ZNF510, ZNF511, ZNF516, ZNF518A, ZNF525, ZNF527, ZNF544, ZNF551, ZNF561, ZNF562, ZNF564, ZNF565, ZNF566, ZNF567, ZNF568, ZNF570, ZNF571, ZNF573, ZNF574, ZNF579, ZNF580, ZNF581, ZNF583,
ZNF586, ZNF589, ZNF592, ZNF593, ZNF594, ZNF596, ZNF598, ZNF607, ZNF614, ZNF616, ZNF621, ZNF622, ZNF627, ZNF628, ZNF629, ZNF639, ZNF644, ZNF646, ZNF668, ZNF670, ZNF670-ZNF695, ZNF672, ZNF674, ZNF687, ZNF692,
ZNF696, ZNF706, ZNF721, ZNF740, ZNF747, ZNF749, ZNF750, ZNF75A, ZNF76, ZNF761, ZNF766, ZNF767P, ZNF77, ZNF770, ZNF771, ZNF777, ZNF780A, ZNF780B, ZNF783, ZNF785, ZNF787, ZNF793, ZNF799, ZNF8, ZNF800,
ZNF805, ZNF81, ZNF815P, ZNF829, ZNF837, ZNF84, ZNF843, ZNF850, ZNF860, ZNFX1, ZNG1A, ZNHIT2, ZNHIT3, ZNHIT6, ZNRD2, ZNRF2, ZNRF2P1, ZNRF2P2, ZNRF3, ZP3, ZPR1, ZRANB2, ZRANB2-AS1, ZRANB3, ZSCAN16,
ZSCAN2, ZSCAN22, ZSCAN25, ZSCAN30, ZSCAN9, ZSWIM6, ZSWIM7, ZWILCH, ZXDA, ZXDB, ZYG11A, ZZEF1, ZZZ3

Gene list: MYC_MCF-7_hg19_3
